# Stem Cell Liver Human

Organism: Homo sapiens
Source: Enrichr library CellMarker 2024
Set type: marker genes of a cell type
Resource: http://bio-bigdata.hrbmu.edu.cn/CellMarker/

Genes (28):
LIN28A, EPCAM, KRT19, LGR5, HAPLN1, SOX2, NANOG, IHH, DLK1, CD34, ONECUT1, HNF1B, CD24, PROM1, NCAM1, SOX9, CD44, UBD, LFNG, IGFBP5, PROX1, AFP, SOX17, HES1, POU5F1,
NOTCH3, THY1, ITGA6
